Narrow sacroiliac notch
Homo sapiens, DisGeNET, all sources

UMLS: C1850087
Class: Finding

Score 0.1 to 0.3 (7):
GPC4, FGFR3, GPC3, SRP54, INTU, SBDS, DNAJC21
